Compounds and their targets, Probes & Drugs
Organism: Homo sapiens
Each line gives the genes, then the name.

BCR/ABL FUSION (biochemical pActivity 6.22); ABL1 (cellular pActivity 7.17); BCR (cellular pActivity 7.17) -> PMID25656651-Compound-20b
BDKRB1 (agonist; biochemical pActivity 4.0); BDKRB2 (agonist, inhibitor; biochemical pActivity 8.15; cellular pActivity 9.18); OR51E2 (cellular pActivity 8.89) -> BRADYKININ
BDKRB1 (agonist; biochemical pActivity 5.2) -> T-kinin
BDKRB1 (agonist; biochemical pActivity 5.7) -> Sar-[D-Phe8]-des-Arg9-Bradykinin
BDKRB1 (agonist; biochemical pActivity 5.8) -> [des-Arg11]T-kinin
BDKRB1 (agonist; biochemical pActivity 5.85) -> PD144338
BDKRB1 (agonist; biochemical pActivity 6.15) -> PD144340
BDKRB1 (agonist; biochemical pActivity 6.8) -> Lys-kallidin
BDKRB1 (agonist; biochemical pActivity 7.95); BDKRB2 (agonist; biochemical pActivity 9.3); MRGPRX2 (cellular pActivity 4.94) -> kallidin
BDKRB1 (agonist; biochemical pActivity 9.8; cellular pActivity 9.36); BDKRB2 (partial agonist; biochemical pActivity 4.6) -> Des-Arg10-Kallidin
BDKRB1 (antagonist; biochemical pActivity 10.5; cellular pActivity 10.1) -> PMID12812482C11
BDKRB1 (antagonist; biochemical pActivity 6.9); BDKRB2 (antagonist; biochemical pActivity 8.1) -> NPC-17731
BDKRB1 (antagonist; biochemical pActivity 8.0; cellular pActivity 8.0) -> NVP-SAA164
BDKRB1 (antagonist; biochemical pActivity 8.2) -> PS020990
BDKRB1 (antagonist; biochemical pActivity 8.28; cellular pActivity 8.22) -> BI 113823
BDKRB1 (antagonist; biochemical pActivity 8.5; cellular pActivity 9.11) -> chroman 28
BDKRB1 (antagonist; biochemical pActivity 8.6) -> R-954
BDKRB1 (antagonist; biochemical pActivity 9.2) -> PMID12723943C12
BDKRB1 (antagonist; biochemical pActivity 9.36; cellular pActivity 9.09; drug target) -> MK-0686
BDKRB1 (antagonist; cellular pActivity 6.0) -> Des-Arg10-Leu9-Kallidin
BDKRB1 (biochemical pActivity 7.2); BDKRB2 (biochemical pActivity 6.0) -> R715
BDKRB1 (biochemical pActivity 7.35; cellular pActivity 7.35) -> PD242984
BDKRB1 (biochemical pActivity 7.43; cellular pActivity 7.7) -> PD128568
BDKRB1 (biochemical pActivity 7.83) -> FULIMETIBANT
BDKRB1 (cellular pActivity 8.8) -> CHEMBL2087421
BDKRB1 (cellular pActivity 9.59) -> ELN441958
BDKRB1 (modulator, antagonist; biochemical pActivity 8.19; cellular pActivity 9.49; drug target) -> SAFOTIBANT
BDKRB1 (partial agonist, antagonist; biochemical pActivity 6.5) -> [Leu8,des-Arg9]bradykinin
BDKRB2 (agonist) -> PD144149
BDKRB2 (agonist; biochemical pActivity 5.1); BDKRB1 (agonist; biochemical pActivity 5.75) -> BRADYKININ
BDKRB2 (agonist; biochemical pActivity 7.3; cellular pActivity 9.39) -> FR190997
BDKRB2 (agonist; biochemical pActivity 7.5; cellular pActivity 7.72; drug target) -> LABRADIMIL
BDKRB2 (agonist; biochemical pActivity 8.7); BDKRB1 (agonist; biochemical pActivity 7.1) -> Met-Lys-bradykinin
BDKRB2 (agonist; biochemical pActivity 9.2; cellular pActivity 9.17) -> FR191413
BDKRB2 (antagonist; biochemical pActivity 6.05; cellular pActivity 7.85) -> NPC-567
BDKRB2 (antagonist; biochemical pActivity 6.4; cellular pActivity 6.11) -> bradyzide
BDKRB2 (antagonist; biochemical pActivity 7.0) -> NPC-349
BDKRB2 (antagonist; biochemical pActivity 7.2) -> FR167344
BDKRB2 (antagonist; biochemical pActivity 8.15; cellular pActivity 8.85) -> FR-173657
BDKRB2 (antagonist; biochemical pActivity 8.2; drug target) -> ANATIBANT
